Transcription factor: RXRA (retinoid X receptor alpha)
Species: Homo sapiens
Database: ChEA3 tissue library, urinary
Content: genes co-expressed with the factor in samples of this tissue

Co-expressed genes (300):
ARHGAP23, SACK1H, SERINC2, KRT7, CDC42BPG, TNFRSF21, NHSL3, SEPTIN9, PLEKHA7, PTPRF, SSH3, UNC93B1, ST14, B3GALT4, SLC37A2, RP11-1166P10.1, PCNX3, ARHGAP27, LRP5, CAPN1, PLEKHN1, PIEZO1, GATA3, WNT10A, ESRP2,
GMIP, FGFR3, GRHL2, SMIM22, MAPK13, TMEM184A, PLEC, WNT7B, TINAGL1, TACSTD2, CNKSR1, PNPLA2, MADD, MST1R, OVOL2, TNFAIP2, PPDPF, CORO2A, DUX4L50, TNK2, MROH6, MYH14, SRC, FAM174B, DTX4,
FOXQ1, PTK6, BCL9L, STXBP2, TMEM63A, C6orf132, RP11-757F18.3, AC093162.5, ARHGEF18, EDARADD, KRT19, INAVA, MBOAT7, CDC50B, FOXA1, PROM2, QSOX1, MPRIP, KCNN4, LASP1, B3GNT3, ARRDC1, EVPL, KDF1, SRMS,
PRR15, RAB25, TRAPPC9, SLC29A3, PACS1, DTX2, STK24, NTF4, CLDN9, DNM2, KRT8P36, CST6, ALOX15, PABPC1, PPP1R13L, RNF223, RNF225, RBBP8NL, KISS1, RP11-350O14.18, WNT6, TMC6, PLCD3, LAMA5, ID1,
CLMB, B4GALT1, RAI1, CEP170B, KRT8, PTGES, TOM1L2, OVOL1, PLCB3, PTPRS, PPARD, NUP210, PKP3, PIK3C2B, ITGB4, TRIM62, PRICKLE3, MISP, PLXNB2, NECTIN1, TNK1, MICALL2, ZBTB7A, PLEKHA6, RP11-49I11.2,
RARG, BLCAP, RPL32, OR7E91P, SH3GLB2, EPHA2, MOB3C, LY6E, CTNND1, RAPGEFL1, GRK2, MYD88, SPINT1, RNPEPL1, RP11-386M24.5, ABCA7, TEAD3, JUP, ELMO3, RP11-295K3.1, RAF1, FAM110A, LSR, PTCHD3P2, MROH1,
ESRP1, KRT87P, CMIP, PLXNA1, THEM6, RP11-19N8.2, CTD-2278I10.6, TRAK1, HTATSF1P2, PPP1R37, ATP8B1, CARD11, FGD3, AP5B1, ABHD16B, SNX33, EHBP1L1, CDH1, MICALL1, SLC9A8, CPA5, BICDL2, ZDHHC5, SLC9A1, EPB41L1,
CRYBG2, ST3GAL5, PLCH2, LRRC1, SH3BP1, TMC4, TMPRSS4, ACTL10, CBLC, TMEM238, DGKQ, ZBTB7B, IL20RA, IFITM10, S100P, BCAN, B3GNT9, FSTL4, KIFC2, ERBB3, CTB-60B18.22, DUOXA1, CLIC3, ELF3, SAMD12,
PRKD2, PTPRU, STK38, USP31, IKZF2, INF2, SYTL1, UPK3BP1, MEAK7, SLC45A3, EPN3, SACK1F, IRS1, MAN2B2, TMEM54, FER1L4, PLXNB3, ALS2CL, OSBPL2, PVRIG2P, EMP2, SCRIB, UNC13D, SDC1, CBY3,
OR7E108P, SPOCD1, HSD17B1P1, PCED1CP, SEC16A, EVPLL, ELF4, PSD4, ANXA11, BHLHE41, KLF5, CGB7, PPP1R3D, SH3TC2, DOK7, GPR39, LPAR5, ZC3H3, CDC42EP4, OR10H1, CLDN7, GRIN1, IQANK1, TRIM14, RP11-760D2.10,
CORO1B, KRT8P49, PRKCD, OR7E62P, MAP3K11, H2AC10P, DEF6, DNAJC5, IDUA, JMJD7-PLA2G4B, FXYD3, BTBD16, ADCK5, TAF4, DTX2P1, MAP3K5, TSPAN14, STAP2, VILL, ABCC3, DDR1, EEF1A1P5, DUOX1, ZFP41, CGB5,
TJP2, AC098831.4, MAVS, HSD3B1, TFAP2C, CYP4F12, ADGRF1, TMEM63B, SLC38A10, ATOH8, PWWP2B, NAPRT, C1orf116, AP1G2, DPP9, LRRC26, FBXO41, MFSD6, TSKU, RP11-544M22.13, ARHGEF5, AC011330.5, ATG2A, CAMSAP3, FSCN2
